Curated gene-disease associations, DisGeNET
Organism: Homo sapiens
Each line gives the genes, then the name.

KRIT1, CCM2, PDCD10 -> Cavernous Hemangioma of Brain
KRIT1, CCM2 -> Cavernous Hemangioma, Extracerebral
KRIT1, CCM2 -> Cavernous Hemangioma, Intracerebral
MMP19 -> Cavitary Optic Disc Anomalies
GJB2 -> Cellulitis
RYR1 -> Central Core Myopathy (disorder)
AVP -> Central Diabetes Insipidus
JMJD1C -> Central Nervous System Germinoma
CPT2, ALDH5A1 -> Central Nervous System Metabolic Disorders
TP53, BAP1 -> Central Nervous System Neoplasms, Primary
GUCY2D, PRPH2, GUCA1A -> Central areolar choroidal sclerosis
VAMP2 -> Central visual impairment
COL7A1 -> Centripetalis recessive dystrophic epidermolysis bullosa
RNF216, PNPLA6 -> Cerebellar Ataxia and Hypogonadotropic Hypogonadism
DNMT1 -> Cerebellar Ataxia, Deafness, and Narcolepsy
SIL1 -> Cerebellar Ataxia, Early Onset
SIL1 -> Cerebellar Ataxia, Late Onset
VLDLR, ATP8A2 -> Cerebellar Ataxia, Mental Retardation, And Dysequilibrium Syndrome 1
WDR81 -> Cerebellar Ataxia, Mental Retardation, And Dysequilibrium Syndrome 2
CA8 -> Cerebellar Ataxia, Mental Retardation, And Dysequilibrium Syndrome 3
SIL1 -> Cerebellar Degenerations, Primary
ATXN7 -> Cerebellar Gait Ataxia
RFC1 -> Cerebellar ataxia with neuropathy and bilateral vestibular areflexia syndrome
LAMA1 -> Cerebellar ataxia, intellectual disability, oculomotor apraxia, cerebellar cysts syndrome
PCYT2, CACNA2D2 -> Cerebellar atrophy
POLR3B -> Cerebellar hypoplasia with endosteal sclerosis
APOE, APP -> Cerebral Amyloid Angiopathy
CST3 -> Cerebral Amyloid Angiopathy, Genetic
GSN -> Cerebral Amyloid Angiopathy, Gsn-Related
CST3 -> Cerebral Amyloid Angiopathy, Hereditary
NCF1 -> Cerebral Aneurysm
HTRA1 -> Cerebral Autosomal Recessive Arteriopathy with Subcortical Infarcts and Leukoencephalopathy
KRIT1, CCM2 -> Cerebral Cavernous Hemangioma
PDCD10 -> Cerebral Cavernous Malformations 3
PLAT, PLAU -> Cerebral Embolism and Thrombosis
POMC -> Cerebral Palsy
POMC -> Cerebral Palsy, Atonic
POMC -> Cerebral Palsy, Dystonic-Rigid
POMC -> Cerebral Palsy, Mixed
POMC -> Cerebral Palsy, Quadriplegic, Infantile
